Curated Gene Ontology annotations of one organism
Evidence codes: ISS sequence or structural similarity

mitochondrial inner membrane (cellular component, GO:0005743)
- MT-CYB (Cytochrome b): located in, ISS

Organism: Falco femoralis
